Compound: LDN-193189
Species: Homo sapiens
Database: DSigDB
Evidence: kinase inhibitor profiling, MRC panel

Targets (19):
- MAP3K11 (mitogen-activated protein kinase kinase kinase 11): 8.0% of control activity at 10.00uM
- DYRK1A (dual specificity tyrosine phosphorylation regulated kinase 1A): 9.0% of control activity at 10.00uM
- PTK6 (protein tyrosine kinase 6): 5.0% of control activity at 10.00uM
- FGFR1 (fibroblast growth factor receptor 1): 8.0% of control activity at 10.00uM
- YES1 (YES proto-oncogene 1, Src family tyrosine kinase): 7.0% of control activity at 10.00uM
- CLK2 (CDC like kinase 2): 5.0% of control activity at 10.00uM
- MINK1 (misshapen like kinase 1): 15.0% of control activity at 1.00uM; 4.0% of control activity at 10.00uM
- MARK3 (microtubule affinity regulating kinase 3): 11.0% of control activity at 10.00uM
- STK33 (serine/threonine kinase 33): 11.0% of control activity at 10.00uM
- MAP4K2 (mitogen-activated protein kinase kinase kinase kinase 2): 11.0% of control activity at 1.00uM; 3.0% of control activity at 10.00uM
- LCK (LCK proto-oncogene, Src family tyrosine kinase): 7.0% of control activity at 10.00uM
- CAMKK2 (calcium/calmodulin dependent protein kinase kinase 2): 13.0% of control activity at 1.00uM; 8.0% of control activity at 10.00uM
- MARK1 (microtubule affinity regulating kinase 1): 14.0% of control activity at 10.00uM
- FLT1 (fms related receptor tyrosine kinase 1): 0.0% of control activity at 10.00uM
- ABL1 (ABL proto-oncogene 1, non-receptor tyrosine kinase): 6.0% of control activity at 1.00uM; 4.0% of control activity at 10.00uM
- MAP3K7 (mitogen-activated protein kinase kinase kinase 7): 13.0% of control activity at 10.00uM
- RIPK2 (receptor interacting serine/threonine kinase 2): 2.0% of control activity at 1.00uM; 3.0% of control activity at 10.00uM
- MAPK15 (mitogen-activated protein kinase 15): 11.0% of control activity at 10.00uM
- NUAK1 (NUAK family kinase 1): 5.0% of control activity at 10.00uM
